# PMC2962956__F1

Organism: Homo sapiens
Source: Harmonizome dataset PFOCR Pathway Figure Associations 2024
Set type: pathway
Association: protein-pathway associations extracted from figures in published literature
Measurement: association by literature curation

Toll-like receptor (TLR) signalling and inhibition by viral proteins (Pathway Figure Optical Character Recognition, )

Genes (18):
- TLR6 (toll like receptor 6)
- IRF3 (interferon regulatory factor 3)
- TLR2 (toll like receptor 2)
- MAL (mal, T cell differentiation protein (MAL blood group))
- IRAK2 (interleukin 1 receptor associated kinase 2)
- TAB3 (TGF-beta activated kinase 1 (MAP3K7) binding protein 3)
- TRAF3 (TNF receptor associated factor 3)
- IRAK1 (interleukin 1 receptor associated kinase 1)
- TAB2 (TGF-beta activated kinase 1 (MAP3K7) binding protein 2)
- TLR3 (toll like receptor 3)
- TBK1 (TANK binding kinase 1)
- TLR9 (toll like receptor 9)
- TLR7 (toll like receptor 7)
- MYD88 (MYD88 innate immune signal transduction adaptor)
- TLR1 (toll like receptor 1)
- TLR4 (toll like receptor 4)
- IRAK4 (interleukin 1 receptor associated kinase 4)
- IRF7 (interferon regulatory factor 7)

Study: PMC2962956
Link: https://pfocr.wikipathways.org/figures/PMC2962956__F1.html
